GO term: calcitonin binding
Species: Rattus norvegicus
Database: Gene Ontology annotations
Description: Binding to calcitonin, a peptide hormone responsible for reducing serum calcium levels by inhibiting osteoclastic bone reabsorption and promoting renal calcium excretion. It is synthesized and released by the C cells of the thyroid.
Identifier: GO:0032841
Parent terms: is a calcitonin family binding
Aspect: molecular function
Evidence codes: IDA direct assay; ISO sequence orthology

Genes annotated directly (1):
- Calcr (calcitonin receptor): enables, IDA PMID:7723741; ISO

Shown not to apply (1):
- Calcr : enables, ISO
